microRNA set: NONHSAG044008
Species: Homo sapiens
Database: miEAA, NPInter mature

microRNAs (50):
- hsa-miR-491-3p
- hsa-miR-452-3p
- hsa-miR-410-3p
- hsa-miR-199b-5p
- hsa-miR-4676-3p
- hsa-miR-497-3p
- hsa-miR-4644
- hsa-miR-381-3p
- hsa-miR-301a-3p
- hsa-miR-16-1-3p
- hsa-miR-454-3p
- hsa-miR-365a-3p
- hsa-miR-3139
- hsa-miR-155-3p
- hsa-miR-190b-5p
- hsa-miR-877-3p
- hsa-miR-300
- hsa-miR-15b-5p
- hsa-miR-195-3p
- hsa-miR-708-3p
- hsa-miR-3666
- hsa-miR-9-5p
- hsa-miR-4770
- hsa-miR-138-2-3p
- hsa-miR-323a-3p
- hsa-miR-185-3p
- hsa-miR-3129-5p
- hsa-miR-19b-1-5p
- hsa-miR-409-5p
- hsa-miR-542-3p
- hsa-miR-28-3p
- hsa-miR-130b-3p
- hsa-miR-301b-3p
- hsa-miR-4306
- hsa-miR-136-3p
- hsa-miR-892c-3p
- hsa-miR-6835-3p
- hsa-miR-668-3p
- hsa-miR-152-3p
- hsa-miR-34c-5p
- hsa-miR-130a-3p
- hsa-miR-374a-3p
- hsa-miR-382-5p
- hsa-miR-365b-3p
- hsa-miR-489-3p
- hsa-miR-4295
- hsa-miR-190a-5p
- hsa-miR-374b-3p
- hsa-miR-199a-5p
- hsa-miR-424-5p
